intracranial vasospasm
Xenopus tropicalis, Alliance of Genome Resources disease annotations

Constriction of arteries in the SKULL due to sudden, sharp, and often persistent smooth muscle contraction in blood vessels. Intracranial vasospasm results in reduced vessel lumen caliber, restricted blood flow to the brain, and BRAIN ISCHEMIA that may lead to hypoxic-ischemic brain injury (HYPOXIA-ISCHEMIA, BRAIN).

Identifier: DOID:13100
Synonyms: cerebral angiospasm; cerebral angiospasms; Cerebral Artery Spasm; Cerebral Artery Spasms; Cerebral Vasospasm; Cerebral Vasospasms
Parent terms: is a cerebrovascular disease
Evidence codes: IEA electronic annotation

Associated genes (3):
- tnc (tenascin C): marker via orthology, IEA based on TNC (Hsa)
- ryr1 (ryanodine receptor 1 (skeletal)): implicated via orthology, IEA based on RYR1 (Hsa)
- hmox1 (heme oxygenase 1): implicated via orthology, IEA based on HMOX1 (Hsa), Hmox1 (Rno)
